centromere
Homo sapiens, Harmonizome dataset GeneRIF Biological Term Annotations

Set type: biological term
Association: gene-biological term associations from literature-supported statements describing functions of genes
Measurement: association by literature curation

Genes (50):
CENPS, INCENP, BIRC5, ZNF397, CBX5, BUB1, CENPC, HJURP, TOP1, CENPA, NSL1, HDAC3, NUP160, NUP107, BLM, CENPF, CENPCP1, AURKC, PLK1, CENPB, BTRC, STRA13, ERCC6L, PARP1, CENPO,
CENPI, CENPN, MIS18BP1, CENPM, TRIM36, ERBB2, TTK, DNMT3B, SUMO1, CENPH, CENPV, TOP2A, H2AZ1, CDCA8, KIF18A, OIP5, MIS18A, PTTG1, STAG1, DDB1, MAD1L1, BRCA1, HASPIN, AURKB, STAG2
